Organism: Drosophila melanogaster
Source: FlyBase phenotype annotations (phenotypic class, or the anatomical structure affected)

Genes whose perturbation gives this phenotype (12):
- amon (amontillado): amon<Q178st> PMID:19559693; amon<C241Y> PMID:19559693
- dlg1 (discs large 1): dlg1<7> (larval stage) PMID:2471660
- Dll (Distal-less): Dll<17> (larval stage) PMID:9303541
- ex (expanded): ex<e1> PMID:8269855
- ft (fat): ft<k07918> PMID:8224829
- hh (hedgehog): hh<ts2> PMID:10079222
- l(2)gl (lethal (2) giant larvae): l(2)gl<ts1> PMID:28305591
- l(2)k04301a (lethal (2) k04301a): l(2)k04301a<k04301a> PMID:8224829
- l(2)k11512 (lethal (2) k11512): l(2)k11512<k11512> PMID:8224829
- mxc (multi sex combs): mxc<16a-1> PMID:9691040
- ss (spineless): ss<aSc> (larval stage) PMID:9449463
- TfAP-2 (Transcription factor AP-2): TfAP-2<unspecified> (larval stage) PMID:11262225

Phenotype: prothoracic leg disc
Imaginal disc of the ventral prothoracic segment. Precursor of structures of the adult ventral prothorax including the prothoracic (1st) leg.
Identifier: FBbt:00001781
Synonyms: 1st leg disc; T1 leg disc; ventral prothoracic disc
Parent terms: is a leg disc; part of larval prothoracic segment
